# ZNF276 (zinc finger protein 276)

Organism: Homo sapiens
Source: ChEA3, ARCHS4 co-expression library
Content: the 300 genes whose expression follows the factor's most closely across public RNA-seq samples

Co-expressed genes (300):
ARHGEF1, FZR1, DNASE1L2, MSLNL, ARHGAP45, AKNA, WFIKKN1, TMC8, ZNF831, TIGD5, FMNL1, EME2, ARHGAP4, RASGRP2, GRK2, RABL6, CCDC88B, SUN2, CSNK1D, TMC6, NBEAL2, CIMAP1B, ABCA7, MLLT6, ACAP1,
ARHGAP30, GRK6, CORO1A, CYTH1, DMPK, ADGRE5, RAB26, GMIP, ZAP70, LENG8, SIPA1, ARRB2, SLC12A9, TBC1D10C, WAS, PSD4, STK10, KLF2, P2RY11, LIMD2, MYO1F, RASAL3, FGD3, PIK3CD, GPSM3,
PLCB2, RNF166, EFHD2, LRCH4, ATG16L2, ARHGAP27, ABHD17A, STAT6, E4F1, CYTH4, ABTB1, CACTIN, HLA-E, OR6L2P, ICAM3, FAM78A, KAZALD1, SBNO2, MAP3K12, CSK, TYK2, ARAP1, BTN3A1, HLA-B, SAP25,
PARVG, NLRP1, HDAC10, ADAM8, SLFNL1, RIN3, GGA3, WASH6P, ITGAL, KLF13, EML3, HCLS1, GIGYF1, LSP1, TCIRG1, TXNIP, CD37, ZDHHC18, NADK, ZNF646, SMAP2, FGR, MCRIP2, ZBTB7B, RNF225,
XPO6, HLA-A, WIPF1, NFAM1, EVL, ST3GAL2, TMEM63A, SH3BP1, DPEP2, DEF6, UNC13D, ADCY7, RGS14, NLRC3, CARMIL2, PARP10, FAM193B, ITGB2, NLRC5, DENND4B, ANKRD13D, PGGHG, SPSB2, ACP4, BRICD5,
EHBP1L1, CCDC88C, DNM2, MOB3A, TMEM259, IKZF1, TEPSIN, HLA-C, TUBGCP6, CFP, TRIM41, RNF44, RASGRP4, YPEL3, DENND3, DBNL, R3HDM4, PTPN6, OGFR, MYO1G, LRFN4, TCF7, PRKD2, CXCR1, DENND1C,
DOCK8, MFSD12, FRAT1, TNFRSF14, STAT5B, RARA, LILRB3, DUS1L, SPI1, MAP3K3, RAB43, SEMA4D, ARHGEF18, ENGASE, LRRC25, CEACAM3, ATP2A3, VASP, FAM157A, PPP1R18, SHKBP1, RASSF5, CLASRP, SYTL1, TNK2,
JMJD8, TNFRSF10C, PREX1, IL17RA, HCK, LCP2, FBRS, PSTPIP1, RAC2, TGFB1, SASH3, PTK2B, KMT2D, MYO15B, CD7, TRABD, S1PR4, JAML, PTPRC, TNFRSF1B, CYBA, CARD11, DOCK2, TRANK1, ZNF446,
GLI4, PPP1R9B, INPP5D, PBX2, LFNG, KMT2B, CXCR2, CSNK1G2, RASA3, ADGRG3, ETS1, MAP3K11, FAM53B, STK11, SH3BP2, ALOX5, SIRPB2, PACS1, FPR1, EVI2B, DOK3, NOP53, SSH2, CORO7, PILRB,
NCF1B, DGKZ, SELL, HCG27, IL4R, MYO9B, MCL1, MZF1, MMP25, RECQL4, NCF4, HAGHL, IL16, MNDA, GNAI2, KDM2A, NCF2, PPP6R1, CIRBP, ANAPC2, FFAR2, SECTM1, IRF1, ARHGAP25, NCF1C,
SRRM2, LILRA2, RASSF2, MAN2C1, TYMP, FPR2, NCF1, P2RY13, ADGRE3, ELF4, MAPK8IP3, LCP1, TMEM184A, SF1, THEMIS2, TRAF3IP3, LILRA5, IL6R, CTDSP1, GLT1D1, AP5B1, MICAL1, LILRA6, VPS9D1, CRTC2,
CSF3R, PITPNM1, APBB1IP, WASH2P, RIPOR2, MED25, LILRB2, SIGIRR, ARRDC1, SNRNP70, PBXIP1, VNN2, TLE5, GVINP1, SELPLG, GAK, RPS6KA1, FCGR3B, FCGR3A, DCAF15, CD247, FCN1, CD3E, CAMTA2, TFEB
